GO term: cytoplasmic side of trans-Golgi network membrane
Species: Gallus gallus
Database: Gene Ontology annotations
Description: The leaflet of the trans-Golgi network membrane that faces the cytoplasm, including any protein embedded in, attached to, or peripherally associated with it. This is the site of interaction where cytoplasmic proteins interact with proteins involved in vesicle formation and targeting.
Identifier: GO:0160281
Synonyms: cytoplasmic face of trans-Golgi network membrane; cytoplasmic leaflet of trans-Golgi network membrane; cytoplasmic side of trans-Golgi network
Parent terms: is a cytoplasmic side of membrane; part of trans-Golgi network membrane
Aspect: cellular component
Evidence codes: IEA electronic annotation

Genes annotated directly (3):
- ARF1 (ADP ribosylation factor 1): is active in, IEA
- CERK (ceramide kinase): is active in, IEA
- PI4KB (phosphatidylinositol 4-kinase beta): is active in, IEA
